GO term: positive regulation of RNA metabolic process
Species: Xenopus laevis
Database: Gene Ontology annotations
Description: Any process that activates or increases the frequency, rate or extent of the chemical reactions and pathways involving RNA.
Identifier: GO:0051254
Synonyms: positive regulation of RNA metabolism; up regulation of RNA metabolic process; up-regulation of RNA metabolic process; upregulation of RNA metabolic process
Parent terms: is a positive regulation of macromolecule metabolic process; is a regulation of RNA metabolic process
Regulates: positively regulates RNA metabolic process
Child terms with annotated genes: RNA destabilization (41); positive regulation of RNA biosynthetic process (354); positive regulation of mRNA metabolic process (48); positive regulation of miRNA metabolic process (2)
Aspect: biological process
Further genes annotated only to more specific terms: 401
Evidence codes: IEA electronic annotation

Genes annotated directly (1):
- mettl16.L (methyltransferase 16, RNA N6-adenosine L homeolog): acts upstream of or within, IEA
